GO term: rough endoplasmic reticulum lumen
Species: Bos taurus
Database: Gene Ontology annotations
Description: The volume enclosed by the membranes of the rough endoplasmic reticulum.
Identifier: GO:0048237
Synonyms: RER lumen; rough ER lumen
Parent terms: is a endoplasmic reticulum lumen; part of rough endoplasmic reticulum
Aspect: cellular component
Evidence codes: IBA biological aspect of ancestor; IEA electronic annotation

Genes annotated directly (1):
- LRPAP1 (LDL receptor related protein associated protein 1): is active in, IBA | located in, IEA
